Organism: Homo sapiens
Source: Rat Genome Database disease ontology annotations
Evidence codes: ISS sequence or structural similarity

Genes annotated directly (1):
- TMEM207 (transmembrane protein 207): ISS from MouseDO

Disease: epidermal appendage tumor
Identifier: DOID:2433
Synonyms: neoplasm of skin with adnexal differentiation; neoplasm of the skin appendage; skin appendage tumour
Parent terms: is a skin benign neoplasm
